# GINS4

Organism: Homo sapiens
Source: Enrichr library BioPlex 2017
Set type: proteins that physically interact with the named protein or belong to its complex
Resource: http://bioplex.hms.harvard.edu/

Genes (11):
SSRP1, TOX2, LZIC, GINS3, MCM7, AMTN, H2AX, TIPIN, GTF2E2, SIK1, CSNK1G2
